EPHA2 (Homo sapiens): relations recorded in MSigDB transcription factor motif sets

EPHA2 has its expression controlled by AR; ATF2; ATF3; ATF4; CREB1; E4F1; ELK1; ETS1; ETS2; ETV4; FOXO4; GCM1; HNF1A; HSF1; JUN; LEF1; LMO2; MAX; MAZ; MYC; MYOD1; MYOG; NFE2; NR3C1; PITX2.
EPHA2 has its expression controlled by REPIN1; SMAD4; STAT5A; STAT6; TCF3; TEAD1; TFAP4; VSX1.